Organism: Schizosaccharomyces pombe
Source: Gene Ontology annotations
Aspect: biological process
Evidence codes: IBA biological aspect of ancestor

Genes annotated directly (1):
- ned8 (ubiquitin-like protein modifier for cullin Ned8): involved in, IBA

GO term: regulation of proteolysis
Any process that modulates the frequency, rate or extent of the hydrolysis of a peptide bond or bonds within a protein.
Identifier: GO:0030162
Synonyms: regulation of peptidolysis
Parent terms: is a regulation of protein metabolic process
Regulates: regulates proteolysis
